Organism: Homo sapiens
Source: Enrichr library GeDiPNet 2023
Set type: genes associated with a disease
Resource: http://gedipnet.bicnirrh.res.in/

Genes (10):
BSCL2, DCTN1, FBXO38, GARS1, HNRNPUL2-BSCL2, HSPB1, HSPB3, PNPO, REEP1, WARS1

Set: Neuronopathy
